Organism: Danio rerio
Source: Gene Ontology annotations
Aspect: biological process
Evidence codes: IMP mutant phenotype

Genes annotated directly (1):
- vangl2 (VANGL planar cell polarity protein 2): involved in, IMP PMID:11780127

GO term: positive regulation of Wnt signaling pathway, calcium modulating pathway
Any process that activates or increases the frequency, rate or extent of the series of molecular signals initiated by binding of a Wnt protein to a receptor on the surface of the target cell where activated receptors leads to an increase in intracellular calcium and activation of protein kinase C (PKC).
Identifier: GO:0045813
Synonyms: positive regulation of frizzled-2 signaling pathway; positive regulation of frizzled-2 signalling pathway; positive regulation of Wnt receptor signaling pathway, calcium modulating pathway; positive regulation of Wnt-activated signaling pathway, calcium modulating pathway; up regulation of frizzled-2 signaling pathway; up-regulation of frizzled-2 signaling pathway
Parent terms: is a regulation of Wnt signaling pathway, calcium modulating pathway; is a positive regulation of non-canonical Wnt signaling pathway
Regulates: positively regulates Wnt signaling pathway, calcium modulating pathway
